Organism: Homo sapiens
Source: Human Phenotype Ontology gene annotations

Genes with this phenotype in their diseases (3):
- SLC5A1 (solute carrier family 5 member 1): glucose-galactose malabsorption (OMIM:606824); Glucose-galactose malabsorption (ORPHA:35710, occasional)
- TYMP (thymidine phosphorylase): mitochondrial DNA depletion syndrome 1 (OMIM:603041, 24/25)
- POLG (DNA polymerase gamma, catalytic subunit): mitochondrial DNA depletion syndrome 1 (OMIM:603041, 24/25)

Phenotype: Hyperactive bowel sounds
Abnormally increased gurgling/rumbling sounds made by the movement of fluid and gas in the intestines.
Identifier: HP:0030143
Synonyms: Borborygmi; Increased bowel sounds
Parent terms: is a Abnormal bowel sounds
